Organism: Rattus norvegicus
Source: miEAA, GO Annotations indirect mature

microRNAs (2):
rno-miR-29a-3p, rno-miR-29c-3p

microRNA set: negative regulation of autophagic cell death (GO:1904093)
